Organism: Homo sapiens
Source: Harmonizome dataset Reactome Pathways 2014
Set type: pathway

Genes (10):
ADAM17, APH1A, APH1B, NCSTN, NFKB1, NGFR, PSEN2, PSENEN, RELA, TRAF6

Gene set: Regulated proteolysis of p75NTR
Link: http://www.reactome.org/PathwayBrowser/#/R-HSA-193692
